# UDP-N-acetylgalactosamine transmembrane transport

Organism: Homo sapiens
Source: Gene Ontology annotations
Aspect: biological process
Evidence codes: IEA electronic annotation

The directed movement of UDP-N-acetylgalactosamine into, out of or within a cell, or between cells, by means of some agent such as a transporter or pore. UDP-N-acetylgalactosamine is a substance composed of N-acetylgalactosamine, a common structural unit of oligosaccharides, in glycosidic linkage with uridine diphosphate.

Genes annotated directly (2):
- SLC35D1 (solute carrier family 35 member D1): involved in, IEA
- SLC35D2 (solute carrier family 35 member D2): involved in, IEA

Identifier: GO:0015789
Parent terms: is a pyrimidine nucleotide-sugar transmembrane transport
